microRNA set: morphogenesis of an epithelium (GO:0002009)
Species: Gallus gallus
Database: miEAA, GO Annotations indirect mature

microRNAs (1):
gga-miR-221-3p
